# Filippi syndrome

Organism: Rattus norvegicus
Source: Rat Genome Database disease ontology annotations
Evidence codes: ISO sequence orthology

A syndrome characterized by short stature, microcephaly, syndactyly, intellectual disability, pre- and postnatal growth failure, and facial dysmorphism that has material basis in homozygous or compound heterozygous mutation in the CKAP2L gene on chromosome 2q14.1.

Genes annotated directly (1):
- Ckap2l (cytoskeleton associated protein 2-like): ISO from CTD; ISO from OMIM; ISO from ClinVar PMID:25439729

Identifier: DOID:0112194
Synonyms: craniodigital syndrome-mental retardation, Scott type; craniodigital syndrome with mental retardation; FLPIS; Scott-Bryant-Graham syndrome; Scott craniodigital syndrome with mental retardation; syndactyly type I with microcephaly and mental retardation
Parent terms: is a autosomal recessive disease; is a intellectual disability; is a microcephaly; is a syndactyly; is a syndrome; is a Facies; is a Growth Disorders; is a Multiple Abnormalities
